Relations of Homo sapiens LINC03042 in curated interaction databases, through Pathway Commons

LINC03042 interacts with CFTR (IntAct) [PMID 35156780]; RNF123 (BioGRID) [PMID 29676528].